Organism: Mus musculus
Source: miEAA, miRTarBase mature

microRNAs (8):
mmu-miR-292a-3p, mmu-miR-3110-5p, mmu-miR-290a-3p, mmu-miR-5127, mmu-miR-105, mmu-miR-150-5p, mmu-miR-5125, mmu-miR-467a-5p

microRNA set: Lrp2bp
